Ptpre
Mus musculus, miEAA, miRTarBase mature

microRNAs (14):
- mmu-miR-1968-5p
- mmu-miR-23a-3p
- mmu-miR-23b-3p
- mmu-miR-380-5p
- mmu-miR-466d-5p
- mmu-miR-466h-5p
- mmu-miR-466i-5p
- mmu-miR-466j
- mmu-miR-466k
- mmu-miR-466l-5p
- mmu-miR-466m-5p
- mmu-miR-466n-5p
- mmu-miR-669m-5p
- mmu-miR-682
